# plastid outer membrane

Organism: Arabidopsis thaliana
Source: Gene Ontology annotations
Aspect: cellular component
Evidence codes: IDA direct assay; ISS sequence or structural similarity

The outer, i.e. cytoplasm-facing, lipid bilayer of the plastid envelope.

Genes annotated directly (10):
- AT1G16000 (GAG1At protein): colocalizes with, IDA PMID:30521026
- AT1G19400 (Erythronate-4-phosphate dehydrogenase family protein): colocalizes with, IDA PMID:30521026
- AT1G28540 (uncharacterized protein): colocalizes with, IDA PMID:30521026
- ATOEP16-2 (Mitochondrial import inner membrane translocase subunit Tim17/Tim22/Tim23 family protein): located in, ISS PMID:14769929
- ATOEP16-4 (Mitochondrial import inner membrane translocase subunit Tim17/Tim22/Tim23 family protein): located in, ISS PMID:14769929
- OEP16-1 (outer plastid envelope protein 16-1): located in, IDA PMID:17261815
- OEP16-3 (Mitochondrial import inner membrane translocase subunit Tim17/Tim22/Tim23 family protein): located in, ISS PMID:14769929
- OEP6 (outer envelope membrane protein): colocalizes with, IDA PMID:30521026
- PBRP (plant-specific TFIIB-related protein): located in, IDA PMID:12697827
- PSB29 (photosystem II reaction center PSB29 protein): located in, IDA PMID:16582010

Further genes annotated to more specific terms (62):
OEP7 DGD2 TOC120 TOC75-I UFD1 PORB CHUP1 AKR2 PDV1 AT4G38930 AT2G47970 GA3 OEP80 MGD2 DAL1 ZCF61 ARC3 PDV2 TOC132 AKR2B ABCI14 AT1G20816 AT5G05520 AZI1 AT2G29070
CDC48 SFR2 AT3G11070 CB5-A PAP9 EARLI1 AT4G15810 CRL AT3G52230 TOC34 TOC64-III TPR7 AT1G70480 FZL AT5G42960 Toc90 PDE320 AT3G44160 PAP2 AT3G57990 AT4G32250 MGDC SPL2 AT3G48620 AT1G76405
OEP37 TOC33 TOC159 PTM AT4G26670 DGD1 AT1G45170 ARC5 TOC75-III TOC75-IV AT4G12490 NPL41

Identifier: GO:0009527
Parent terms: is a organelle outer membrane; is a plastid membrane
Child terms with annotated genes: chloroplast outer membrane (69)
